Transcription factor: Zfp57 (zinc finger protein 57) (part 4 of 4)
Species: Mus musculus
Database: TFLink, small- and large-scale evidence

Targets, continued:
Nudt21, Mrpl40, Tm7sf2, Cbx7, Arap1, Slc40a1, Skp2, Vars1, Slc25a51, Kcnj5, Stam2, Gemin7, Mindy4b-ps, Cth, Rpl22l1, Ogdh, Ric8b, Eny2, Pgk1, Nrcam, Tnip2, Riiad1, Hpca, Irx6, Arl5c,
Gabpa, Tmprss12, Map2k3, Zswim1, Rlf, Itgbl1, Plekha1, Reps1, Pitpna, Tssc4, Cnot6l, Erfe, 4833439L19Rik, Ucp3, Oxt, Pla2r1, Smg8, Misp, Dffa, Ttc22, Cpm, Mrtfb, Otud7a, Sorl1, Odf2,
Npy, Khdrbs2, Usp10, Phkb, Camkk1, Hilpda, Hdac5, Gtf2b, Slc22a4, Prss54, Sik2, Ryr1, Cntn1, Lin52, Psmd2, Coro1c, Ppp3ca, Etl4, Ap1m2, Fxn, Ablim2, Galk2, Slc7a12, Gpatch11, Ntf5,
Rnf130, Traip, Cimip2c, Slc35g1, Taf8, Ccl2, Txndc16, Mtdh, Ssu72, Szt2, Mrpl38, Grap, Emc10, Sh2d3c, Ttc17, Bgn, Itga7, Slc5a6, Lxn, Ppp2r3a, Mbd3, Tmem128, Piezo1, Tnfrsf12a, Hmgn2,
Cebpe, Rwdd1, Psmg1, Rln1, Tex11, Cep97, Appbp2, Efr3a, Zfp444, Atp1a1, Sin3a, Zc3h6, Ddi2, Slc38a7, Baz2b, Stx4a, Zfp68, Gm27027, Mtcl2, Plcd3, Slc38a8, Gipc3, Traf5, Cnnm1, Fam117a,
Gm9961, Uchl5, Spem2, Ppt1, Morc3, Bcl6b, Calr, Zfp109, Scn10a, Ddt, Smg7, Klf3, 1810010H24Rik, Ap2a1, Plcg1, Obox8, Elmod2, Otof, Gmip, Eva1c, Rab13, Selenos, Rnf103, Lrrc46, Gm13199,
Slc19a2, Socs7, Zfp420, Man2a1, Tmub1, Unc119, Zbtb33, Eln, Lrrc8d, Myrip, Gfpt2, Spint1, Entr1, Map1b, Ccdc47, Xpa, Ipo4, Adamts17, Slc6a3, Abca3, Tasp1, Fsd1l, Clec18a, Amy1, Alox8,
Gpbp1, Rras, Snrnp200, Vapb, Nup160, Lmo4, Clk4, Casp2, Parva, Ceacam3, Col4a3, Abcb10, Kcnma1, Nell1, Gm21974, Abca2, Adamtsl1, Birc3, Csrp1, Serpinc1, Nppa, Ube3c, Col27a1, Rgs8, Mal2,
Ercc1, Thbs2, Slc1a5, Olfml2a, Or4c116, Vps13b, Zkscan6, Ky, Hivep3, C4bp, Lgalsl, Klhl23, Cacna1g, Sult2b1, Actn1, Cd276, Acat1, Gata5, Slit3, Onecut1, Gm20422, Kcnip4, Lyplal1, Plin3, Snf8,
Ndufa5, Stard6, Pik3r2, Rev1, Cox4i2, G3bp2, Gm10654, Necab3, Srxn1, Strip1, C3, Csde1, Mx1, Kifc2, Ttll1, Ccdc63, Dennd2d, Mat2a, Nprl3, Rbpj, Btbd1, Ano9, Bmp5, Inpp5d, Mafa,
Mast3, Me2, Adnp, Ercc8, Zswim7, Ago4, Rarb, Sfrp4, Ebag9, Pnpla6, Mxd4, Idh2, Eef2k, Mgarp, Igsf5, Map4k2, Reck, Prr19, Nfil3, Clec3a, Ctbp1, BC024139, Id2, Hamp, Gm17535,
Zmiz2, Maob, Ins2, Pdia3, Abr, Prrt3, Sdhd, Ppic, Fzd10, Hpx, Jdp2, Septin12, Recql5, Or51b4, Or6f2, Sirt1, Nr5a1, Acot7, Rilpl2, Plekhb1, Ppp1cc, Ppa1, Nabp1, Tmem79, Fbxo30,
Begain, Usp11, Fnbp4, Tnk1, Gys1, Ccnh, Zcchc14, Casp7, Alx3, Ndufs5, Lysmd4, Cimap1d, Mmp20, Akirin2, Lrsam1, Hdac11, Ccdc57, Smim18, Bin1, Rpp25, Tradd, Akna, Jam3, D630045J12Rik, Sdcbp2,
Atp6v1g2, Mcidas, Gm9949, B3galt6, Nhsl2, Apba2, 1700028K03Rik, Ndrg2, Rbm5, Ndufa11, Ppp1r12c, Cotl1, Amotl1, Pfkfb2, Selenof, Atf6b, H2-DMb2, Hspb8, Arpc1a, Myo5b, Ptma, Mall, Pgap3, Rpl35, Cacna2d1,
Ca5a, Setd1b, Ppox, Psmc2, Prph, Gemin4, Ccl25, Slc35a1, Cbll1, Mlh1, Cmc1, Serpina1e, Rnpc3, Rgs22, Dnajb7, Gfy, Pabpn1, Rdh10, Snrnp35, Aif1, Qki, Pcdh19, Chid1, Ssr2, Sox6,
Gm49948, P3h2, Ccng1, Tfrc, Sdhb, Dhrs7, Rps14, Zbtb8os, Igfn1, Exd1, Uap1, Sec14l4, Ciz1, Tcf15, Pon2, Gabrb3, Pakap, Sec14l3, Slc35f5, Rab2a, Gdnf, Mt4, Gstm4, Spef1l, Tor1aip2,
Ackr2, Mpi, Impa1, Bfsp1, Grep1, Ptpn13, Map2k7, Phf21b, Sesn1, Mrpl33, Hdgfl2, Bbs1, Arih1, Plau, Drgx, Atrn, Eif6, Jakmip1, Upk2, Ocstamp, Gdf6, Fer1l6, Sspn, Usp45, Zfp661,
Agpat1, Irf2bp2, Acadm, Tanc2, Rbm25, Mdn1, Trpv2, Trf, D5Ertd579e, Ube2c, Cacna1f, Defb25, Mrps10, Bbip1, Adarb1, Prnd, Foxk2, Galnt10, Rest, Lzts2, Tmprss9, Mxra7, Sntb2, Igfbp2, Sema6c,
Sanbr, Syne2, Csdc2, Ciao1, Atrx, Rpain, Evi5, Chmp2b, Dele1, Kat6a, Atpaf1, Slc45a4, Ube2g2, Sf1, Stx11, Surf6, Smpd5, Itgb3, Cd86, Trpm4, Hmces, Fancd2, Mapre2, Otx1, Dnaja4,
Tnfrsf25, Gmppa, Ccn1, Lcn6, Sparc, Ncan, Atg4d, Hoxc8, Dhx29, Ankrd13a, Artn, Ankhd1, Zhx1, Lypla1, Fpgt, Got1, Gm11149, Acvr1, Csnk1g3, Anxa6, Recql, Pik3ap1, Cpne4, Tpx2, Zfyve19,
Ypel4, Rhoc, Ric3, Gpr39, Arfgef1, Tmem131l, Gata4, Golt1a, Npy4r, Cdc42bpg, Kin, Metap1, Opcml, Ccdc171, Hmmr, Ppp1cb, Serp2, Dtd2, Adrb2, Agrp, Cdyl2, Chrnb4, Abt1, Cd22, Retreg3,
Ormdl1, Fgf11, Matn1, Chrnd, Wdhd1, Slc35b3, Spocd1, Dennd6b, Abl2, Fxr1, Krt31, Atp6v0a2, Gm28044, Adora1, Tada2b, Abhd17b, Tbc1d32, Fam161b, Gpr160, Zfp119b, Nr6a1, Atxn7l3b, Morc4, Them7, Sprr2i,
Plekha7, Yrdc, Top1mt, Galnt17, Stk32c, Tmem200c, Arhgef39, Taf7l, Dzip1l, Cdc14a, A2ml1, Rhot1, Cmc2, Smbd1, Lrp11, Etf1, Aida, Ccn4, Dmac2l, Smad5, Ache, Zkscan16, Ntn5, Cby2, Rnf122,
Zfp184, Tmed1, Stk39, Gm37988, Fscn3, Armc9, Pnkp, Sumo1, Erc2, Rnf112, Prdm13, Tll2, Dlx4, Lrrc75b, Zfp658, Rcan1, Mapk8, Spryd4, Ubc, Xpo6, Med22, Pgs1, Astl, Mapk10, Hmcn2,
Arfip1, Npnt, Tnfrsf11a, Hnrnpl, Kcnq3, Gpc2, Kpna2, Dpysl5, Cherp, Usp36, Zscan21, Atxn2, F2rl1, Slc44a1, Prr15, Irf7, Dlgap2, Sp4, Sorbs3, Mix23, Cdc42bpb, Ino80c, Arl16, Pex5l, Pdf,
Skp1, Kif3a, Pou5f2, Stag1, Prkar2b, Tia1, Pappa2, Tmem171, Cystm1, Or6b3, L3mbtl4, Rubcn, Rom1, Pkp4, Arhgap40, Ccnd2, Ppdpf, Tmed8, Gtf2ird1, Zmym4, Klk8, Tmem39b, Cnr2, Eif3f, Supt3,
Six2, Cript, Uckl1, Tigd5, Sbf2, Casq1, Mpzl3, Susd2, Tbc1d20, Tmem132c, Sdsl, Tspan17, Clspn, Inf2, Sobp, Akap8l, Asgr2, D430041D05Rik, Cmklr1, Krt28, Leng9, Dnase2a, Ttc13, Higd2a, Pla2g2f,
Slc12a9, Dbf4, Racgap1, Nrip1, Mrpl14, Smyd1, Magi3, Pigo, Irx2, Zfp446, Cox6c, D6Ertd527e, Lysmd2, Bnc2, Pecam1, Kazald1, Dcaf13, Pear1, Adam15, St13, Cacna2d2, Cyth3, Tmem38a, Mrps5, Isoc1,
Pcmtd1, Cyren, Sec16a, Erln, Alkbh2, Tmem255a, Srebf1, Mydgf, Meaf6, Card10, Arnt, Ccnq, Fut10, Copz2, Ncoa2, Ano1, Nr1h2, Nnt, Tmem218, Lman1, Atp8a1, Stab2, Ddx51, St3gal1, Mia3,
Gm10735, Ccdc24, Sytl3, Slc10a3, Msl3, Slc25a10, Apod, Psd4, Tbrg1, Sncaip, Aasdh, Dennd11, Wls, Fam117b, Usp15, Aldh3a1, Sgk1, Nsg2, Wfikkn2, Gen1, Xrn2, Phf21a, Notum, Col6a2, Slc22a14,
Tmem123, Calca, Pygl, Dlg5, Cald1, Klhl36, Urm1, Lrrc75a, Blvra, Prepl, Tspoap1, Clhc1, Esf1, Snx9, Gulp1, Xpnpep1, Fabp5, Tchp, Acsm2, Chtf18, Noto, H2ac18, Dennd2c, Erlin1, Tmem145,
Phactr4, Lcn2, Gm20521, Rft1, Micu1, Sh2d5, Ccdc175, Gsc2, Tatdn2, Epm2a, Krtap5-1, Ubl3, Neurog3, Ranbp6, Snx13, Cd7, Shfl, Henmt1, Adss2, Rrm2, Chi3l1, Slc43a3, Rfx1, Flrt1, Ccl20,
Rrn3, Arfip2, Ddx19a, Selenom, Stard10, Kank1, Ntm, Thbs3, Gtf3c5, Pheta1, Dync1li1, Acr, Arrb2, Dpp10, St6galnac3, Tmem11, Rnf181, Gm43738, Rpl13a, Oas1g, Scap, Nphs1, Dmc1, Cdh16, Bbc3,
Msh6, Unc5cl, Cib1, Tepsin, Fam227b, Upk3a, Anpep, Gm21863, Tnn, Rad18, Dhcr24, Coxfa4, Carm1, Smpd4, Lztr1, Paxx, Rasgef1b, 2810408A11Rik, Prickle2, Llgl2, Mrap2, Col15a1, Mapk8ip3, Scamp2, Zfp59,
Ankrd28, Sh2b2, Lrpap1, Frat2, Haus2, Yme1l1, Gtf3c2, Mtmr10, E130114P18Rik, Pnrc1, R3hcc1, Tmem183a, Cebpa, Prorsd1, Brd2, Cbln2, B4galnt3, Ninj2, Irf3, Bsn, Tusc1, Mansc4, Tnnt3, Faim, Gm10762,
Mapkapk5, Hmgb2, Xcl1, Por, Slc47a1, Ptpn18, Myl2, Zp1, Lzic, Trim59, Ubxn2b, Ahrr, Krt1, Tmem219, Mthfsd, Sox14, Gstt1, Isg20, Lrrc28, Oaz1, Dync1h1, Tnfaip1, Ndufb7, Prxl2b, Bbof1,
Neil1, Aurkb, Tgfbr3l, Igkv3-10, Bace1, Cfap184, Abhd4, Fbxo6, B9d1, Slc5a10, Vamp4, Spcs2, Pdzk1, Errfi1, Trp53inp2, Col6a5, Epb41l4b, Adcy6, Smarcd3, Lrrc58, Prss52, Tubb5, Bin2, Parpbp, Bysl,
Prpf38a, Hjurp, Slc5a11, Arhgef5, Polb, Synj1, Clxn, Stard3, Pde4b, Ier5l, Bhlhe22, Gabrg3, Rbm12b1, Il13ra1, Clcn4, Gm10718, Msantd3, Defb34, Stc2, Pkhd1, Ppp2r3d, Tcf23, Hps5, Mal, Tyw5,
Gm7276, Rhobtb1, Teddm2, Zscan29, Tymp, Hmgb3, Hddc2, Smg5, Nipsnap1, Asap3, Rasgrp3, Zmat3, Ythdf1, 1810024B03Rik, Hoxa10, 4930544G11Rik, Alppl2, Cdh5, Pym1, Gtf2h4, Efcab11, Cisd3, Lasp1, Zan, Ggnbp2,
Ucp2, Hpse, Tmem208, Tcf19, Ube2t, Slc25a46, Kcnj15, Cebpd, Slc48a1, Fhl4, Kif11, Capn10, Fdps, Dhx33, Mmp7, Pabpc4, Epb41l5, Pdcd5, Mettl28, Eps8, Fryl, Copz1, Abcd2, Prss12, Slc20a2,
Atf5, Rnase2a, Kcnh8, Fbxw21, Rabep1, Cd8b1, Prdx2, Eif5b, Pepd, Lynx1, Jph4, Ggact, Slc6a2, Rilp, Serinc1, Casc3, Itga10, Adi1, Wfs1, Dis3l2, Exo5, Fgf6, Cbx6, Gm26965, Ccdc162,
Kcng4, Foxa2, Tvp23b, Far2, Larp7, Prkrip1, Nptn, Pacs2, Fos, Rbm26, Mafb, Dpysl3, D930020B18Rik, Eif2ak1, Baz1a, Cdca7l, Ncbp1, Ndrg1, Fbxo27, Rrm2b, Otud6b, Hpf1, Cd320, Btbd17, Krt20,
Tmem186, Lifr, Fndc11, Atp5pd, Mitd1, Hdgfl3, Traf4, Atp4b, Wdr77, Sv2c, 4933430I17Rik, Tmem175, Erbb4, Izumo1, Defb15, Or6c38, Drd2, Fam107b, Thra, Slc35e2, Kbtbd12, Sh3gl2, Zfpl1, Ubqln4, Rpl10,
Rdh16, Syde1, 1700064H15Rik, Ppie, Iqce, Tmem263, Rbm19, Arid3c, Parp10, Xkr6, Dock8, Aamp, Zbtb12, Slc30a6, Vma22, Coa3, Phpt1, Pbk, Adgrv1, Yars2, Zfp672, Wwp1, Fbxl8, Ap1ar, Dyrk3,
Tmem121, Rab11fip3, Nr1d2, Elovl5, Laptm4a, Bak1, Dvl2, Lmo3, Mmp24, Spata2l, Krtap10-27, Nrp2, Mccc1, Slc17a8, Zbtb8b, Serpinh1, Hs1bp3, Nmi, Irak3, Pogk, Gask1a, Ift38, Tstd3, Vti1b, Insrr,
Emc6, Bace2, Dnajb2, Prox2, Ssr4, Afmid, 4932414N04Rik, Efna1, Crygf, Bnip3, Cntn5, Gdi1, Mustn1, Ssr3, Trim2, Tmem176a, Paxip1, Ift122, Glipr2, Zfp770, Lrrcc1, Cnih3, Ppl, Atp6v1c2, Sec24c,
Smn1, Copg1, Alox5ap, Anp32a, Cgas, Ackr4, Amdhd1, Ston2, St3gal3, Rbm15, Ccdc50, Brix1, Garin5a, Gltp, Peds1, Gm10803, Ctsc, Hectd2, Adcy7, Mmp15, Cycs, Bud13, Gm10715, Ikzf2, Mycbpap,
Men1, Slc39a6, Trgv4, Sgpl1, Zfp963, Ergic1, Tff1, Mctp1, Naa80, Cbx2, Ubn2, Trpv4, Arl15, Zfp646, Cda, 2310057M21Rik, Dazap2, Tmem97, Ank3, Pacsin1, Agpat3, Cspp1, Vax2, Stx16, Slc26a10,
Apbb2, Zbtb35, Il10rb, Adgrg6, Hgs, Rtbdn, Rgs2, Abtb1, Gfra1, Cplane2, Tfdp1, Skap1, Hspe1, Sirt6, Evc, Rnf222, Garin1a, Lgals12, Arhgap20, Hsd3b3, Spdye4b, Wfdc6b, Dmrtb1, 2610021A01Rik, Tyk2,
Ing2, Dnah6, Sgsm2, Prdm9, Ugt8a, Phf7, Etv2, Qrfpr, Akt1s1, Ripk4, Nubp1, Ece2, Tmem223, Dennd6a, Scarf2, Cfap36, Polr1e, Phf19, Zfp398, Twist1, Tln2, Mrpl2, Cldn3, Cpsf4, Unc45a,
Fndc3b, Rtn4r, Npr2, Gbp9, Pcyox1l, Cdc42se2, Dapl1, Pogz, Slc28a1, Rab11fip4, Esrp2, Pfkp, Bbs12, Tc2n, Neu3, Wdr93, Gch1, Nudt1, Mical1, Rasd1, Cfap74, Cep44, Pnck, Tiparp, Cacng7,
Timm8a2, Ctps1, Ptf1a, Pycr2, Dcst1, Rps25, Zfp804a, Txnrd2, Fer1l5, Rnase6, Nploc4, Pls1, Cryga, Tm2d3, Dynlt2b, Prkab1, Acad10, Abcc12, Tmbim6, Map2k2, Lpar5, Tk1, Arhgef26, Ubap1, Ppp5c,
Pate2, Fndc3a, Dusp22, Sptlc1, Cenpk, Morn1, Slc35f3, 2610028H24Rik, Uba52, Mageb3, Ppcdc, Etv3, Celf1, Armc2, Lipt2, Tcta, Slain2, Acp7, Gclm, Pxmp2, Tbc1d7, Ap2m1, Otud4, Trim52, Golim4,
Sp1, Zfp688, Rdh8, Stx1b, Cypt12, Pcsk4, Nsun2, Dab2ip, Cutal, Gabpb2, Cuedc1, Gpr61, Zc3h4, Agbl5, Ccr9, Eaf2, Ace, Cyp2d40, Trrap, Nbeal1, Aass, Adipor1, Gjc3, Sox18, Tsc22d3,
Uck1, Atp11a, Pheta2, Kpna6, Plekho2, Wfdc9, Thrb, Ago1, Ktn1, Atp2a3, Tmem62, Nlrp14, Ttll8, Mkks, Bst1, Mtx1, Cldnd1, Nfe2l3, Aicda, Abhd12b, Pigz, Neil3, Zfp516, Bbs9, Etnk1,
Pttg1, Tnp1, Mecom, Secisbp2l, Or2a5, Fermt2, Col26a1, Nod1, Tor1b, Mfng, Cetn1, Cnot7, Fam220a, AU041133, Cdc26, Shisa6, Gpc1, Ikzf5, Wrn, Zfp101, Pcdhgc4, U2af2, Htr4, Slc25a36, Adgrl2,
Mak, Nucb2, Plaat5, Rpl18, Zfand5, Inppl1, Aoc3, Tcp11l2, Jaml, Rabep2, Sun2, Mfhas1, Fosb, Lpl, Camk2g, Iffo2, Dmrtc2, 1810062G17Rik, Prkcb, Nagpa, Extl3, Kif19b, Rorb, Tmx2, Eftud2,
Ift74, Fbxl4, Carns1, Trank1, Ndufb6, Spata22, Vsig10, Cep295, Pde8a, Pigl, Klhl18, Iqcf3, Rp9, Tamalin, Brinp1, Tmem151a, Luzp2, Arpc5, Rcc1, Rpl15, Pcdha4b, Manba, Pfn4, Trp73, Hyal5,
Ermp1, Lig1, Ipo5, Pdxdc1, Pcdhgc3, Pex12, Cdh8, Stk40, Uhrf2, Prnp, Sgsm1, Galnt12, Nek5, Sycp2, Rab3c, Zscan12, Zbtb14, Slc18a3, Fhl2, Btg1c, Slc9a8, Casp8ap2, Gnaq, Hsd3b7, Nectin1,
Vgll4, Mad2l1, Col5a3, Ndufs8, Pierce2, Tnfsf10, Kctd19, Or6d12, Lamtor2, Imp4, Gpr108, H2-Eb2, Bcorl1, Ubl4a, Klhdc8a, Agl, Usp39, Pals1, Lkaaear1, Pgp, Pygo1, Abcg8, Umad1, Fkbp6, Kdm3a,
Adat1, Tmem132a, Tas1r3, Apbb1, Mapk12, Ptchd1as, Hnrnph1, Gpr35, Icam1, Impa2, Msh3, Zc3h12a, Wasf2, Rbpms, 1700056E22Rik, Gsta2, Spata2, Fut1, Ppp1r14b, Klhl2, Prxl2a, Spata20, Vwa7, Mettl16, Mettl3,
Lhx6, Dll3, Ccnb3, Dusp1, Hhat, Amer2, Lrrc18, Azi2, 6430550D23Rik, Zfp422, Gm10190, Syce3, Mybpc2, Acvr1c, Lipo3, L3mbtl3, Rnf225, Rap1gap2, Orc4, Gnptab, Rpl6, Rpf1, Blm, Gm10961, D2hgdh,
S100a4, Hlf, Samd9l, Crxos, Zfp647, C1ql2, Zswim8, Tmem235, Ptgs1, Rbm33, Dera, Arpp19, Gm10944, Crisp2, Zfp266, Adgrl3, Cct7, Lrrc63, Tmem80, Dbi, Adam2, Armc6, Ark2n, Sh3yl1, Slc35a3,
Zfp687, Card11, Gm28042, Igsf23, Samd13, Tprn, Tubd1, Megf10, Tut1, Hormad1, Ttc7b, Rpl9, Stpg4, Unc79, Utp11, Gm19426, Apoh, Zfp655, Syce1l, B9d2, Prdx5, Trib3, Nup62cl, Nsun5, Ston1,
S100a6, Rfx3, Carf, Mgat5b, Il34, Senp8, Nppc, Msl2, Kcnt1, Stox2, Stk17b, Hsp90ab1, Ldlrap1, Kdm1a, Nfic, Azin2, Psmc3, Zfp292, Rbm47, Col14a1, Socs2, Lix1l, Aip, Psme3, Grk6,
Med31, Glrx5, Ndufaf1, Gtpbp10, P4ha3, Snx25, Fam228a, Dcun1d1, Fancb, Rbm11, Cdc7, Asf1b, Afg3l1, Ubap2, Slc17a9, Plxdc2, Npcd, Fanca, Pjvk, Zbtb1, Rab43, Ankk1, Pink1, Map3k12, Nwd1,
Pih1d2, Eif2b3, Tlr5, Rpap1, Or10ak16, Dip2a, Slc27a2, Fuz, Gstt3, Wdfy4, Setd6, Pcdha11, Zcchc18, Dhrs1, Slc4a5, Snrpa1, Ankrd39, H2-Q1, Rbm8a, Fam222b, Insr, Fstl3, Fam20c, Igkv8-21, Mitf,
Fbrsl1, Ckm, Zfp553, Acap3, Lrrc8b, Prss55, Ino80b, Cwc22, Amfr, Chka, Aars2, Dpp8, Cpt2, Naa38, Parp8, Pign, Arvcf, Mpg, Synrg, Pisd, Tril, Filip1l, Scn4b, Mst1r, Kpna7,
Phyhip, Mmp21, Bcl3, Dysf, Zscan20, Abcc3, Acox3, Nudt14, Fdxacb1, Zfp879, Exoc3l2, Izumo2, Aldh18a1, 2010315B03Rik, Add2, Lyg1, BC053393, Espn, Vldlr, Pgap1, Bola2, Clnk, Il1rap, Trex1, Anxa2,
Cmpk1, Emc9, Fcgbp, Ndufb11b, Sohlh1, Kifc1, Cep55, Trim37, Gsn, Prr23a1, Glyr1, Ebf4, Plcxd2, Prlr, Cdh23, Zfp872, Ptpra, Ugt1a10, Cd47, Wnt9a, Csnk1g2, Nwd2, Chrm2, Mcam, Gng12,
1700128F08Rik, Slc12a6, Paqr6, Tomm70a, Msgn1, Fgf2, Spint2, Srsf7, Zfp511, Syn3, Emc3, Cyp11a1, Vax1, Tbpl1, Abhd11, En1, Arl2bp, Fam193a, Pomgnt2, Hipk1, Plk3, Tldc2, Dzip1, Ca6, Hnrnpf,
Grap2, Mapk1ip1l, Zbtb39, Gls, 1810049J17Rik, Lnpk, Tars3, Txndc17, Ggnbp1, Klk11, Cidec, Ccl6, Kcnn1, Ca8, Arel1, Mtmr7, Trex2, Krtap10-4, Wdr70, Tbx1, Mgat4b, Kmt5c, Vdac3, Flna, Nsun6,
Igsf11, Lrrc42, Fam163a, Mrpl49, Rogdi, Ern1, Fnbp1, Fetub, Glmn, Mfap5, Zfp148, Scaf1, Pdxk, Pctp, Arrb1, Ccdc116, Adamts12, Cyp3a11, Ints1, Chic2, Clip3, Slbp, D17H6S53E, Kiaa1522, Bag5,
H1f10, Sec31a, Colec11, Txndc5, Oxr1, Tdg, Creb3, Tspan5, Snx32, Muc5b, Rhpn1, Gtf2e2, Tpst1, Hbp1, Hsdl1, Gna12, Pgpep1, A230052G05Rik, Coro2b, Apoo, Ndufs6, Zfp804b, Padi2, Slc6a19, Dip2b,
Adgrd1, Ndufv3, Nemp2, Mtif3, Pum1, Immt, Pfdn4, Tm4sf1, Rab3d, Cytip, Naf1, Otp, Gm10271, Srpra, Riok1, Minar2, Arhgap29, Thoc2, Itm2c, Ak4, Cyb5r4, Hmx2, Sf3a1, Apex1, Aldh3a2,
Coq4, Rfx5, Usp6nl, Pagr1b, Col4a1, Prss57, Sned1, Ift20, 1700113H08Rik, Tnr, Atosb, Ercc4, Lrpprc, Prkra, Snhg16, Cbx1, Cdon, Smarcd2, Acad8, Fmnl2, Zfp467, Trim16, Bcat2, Usp8, Ccdc30,
Prdm1, Slc17a4, Usp31, Sh3pxd2b, Btk, Alk, Bcl2l12, Shmt2, Echdc3, Mtch1, Fam114a2, Sugt1, Hmox2, Rab11a, Hspbap1, Get4, Cdc123, Aplp2, Kcnk9, Rab3gap2, Zmpste24, Tubb4b, Cyp2ab1, Trem1, Ankrd40,
Abcc6, Trgv6, Ap3b1, Cdc16, Ttc34, Ino80e, Cyb5d1, Mpp4, Adck5, Mgat4a, Ubr7, Lrrc24, Tafa4, Ssh3, Sin3b, Vegfb, Unc119b, Rab21, Nfxl1, Tgfb1i1, Osr2, Rai2, Cd151, Hras, Ndufc1,
Dmrt1, Ranbp3l, Asic4, Anapc5, Rps6ka6, Rasal2, Tchhl1, Kctd6, Vars2, Auh, Draxin, Adh1, Ms4a13, Zfp597, Gm28038, Dpcd, Fbn2, Arl14ep, Smtn, Ctcf, Rcor1, Rfng, Sod1, Fbxo4, Dexi,
Etv1, Ube2n, Tbx5, Tm7sf3, Fmnl1, Ubqln2, Mcm8, Gucy2c, Bud31, Syngr3, Perp, Rtkn, Zfp628, Ankrd11, Spg11, Nfkb1, Ube2f, Znfx1, Fam171a2, Gstt4, Klk1b9, Exosc5, Cand1, Zwilch, Epm2aip1,
Cwc15, Nif3l1, Mast4, Dusp18, Stat3, Cops9, Prrg3, Deup1, F930015N05Rik, Tbcd, Pmvk, Adamts9, Mdfic2, Rnf123, Ccdc43, Fam20a, Rcbtb2, Exosc8, Mocs2, Ercc5, Tmed3, Arhgap23, Mapkbp1, Ehd4, Foxred2,
Rcan3, Rnpep, F2, Prss39, Cxcl14, Aebp1, Prep, Or5p54, Maff, Cutc, Npy5r, Tasor, Cdh7, Slc2a1, Ubl5, Ubash3a, Csk, Gper1, Iqgap3, Mims1, Krt26, Hddc3, Alpk2, Dpp7, Irs1,
Ttc33, Mogat2, Sfxn5, Or51aa2, Mrm3, Pank1, Cyb561, Mast2, Nphs2, Pold1, Cfap157, Dpy19l4, Ptpa, Prss33, Apobr, Cramp1, Zcrb1, Rusf1, Cbr1b, Prss51, Ino80d, Gprasp1, Dusp3, Farp1, Dsn1,
Vps53, Rskr, A730049H05Rik, Rsad2, Camk2a, Ctnna1, Cdhr2, Tmem89, Cad, Fbxl21, Ppil3, Lztfl1, Fgd1, Tmem202, Vsig10l, Tac4, Epb41l2, Uggt1, Akr7a5, Dcun1d3, Cars1, Lrfn4, Spast, Morf4l1, Katnbl1,
Gm3411, Chrdl1, Cblc, Kcnb2, Odad4, Cpne6, Poli, Gps1, Parp11, Arglu1, Fgfr2, Ddx56, Ssh2, Cerk, Tlr1, Zfp664, Arid3b, Plpp4, Proc, Mroh1, Ctso, Slc16a14, Rhog, Slc19a1, Kcnd3,
Pdia5, Igsf3, Mrps12, Adam12, Pex1, Atp5pb, Olfml2b, Adck1, Gramd2b, Iqck, Brip1, Cyp26c1, Fa2h, Prag1, Ppp1r35, Uggt2, Peli1, Emx1, Eprs1, Ttc7, Nfe2l1, Rnf145, Tubgcp2, Mettl2, Ntng1,
Bahcc1, Zbtb6, Nol4, Gulo, Xbp1, Dctn1, Josd2, Abcg1, Trpm5, Scnn1b, Ctbs, Secisbp2, Xtbd1, Cenpm, Skor2, Atn1, A930009A15Rik, Stkld1, Pdzd2, Snx21, Ptprt, Zc3h7a, Nap1l1, Cplx3, 3110070M22Rik,
Gm10406, Ccer1, Prr16, Evpl, Xkr8, Th, Cdkn2aip, Ntrk2, Lrrc72, Gse1, Rint1, Rad54l, Sc5d, Epb41, Babam1, Mzt1, Lrrc14, Rhd, Zyx, Kif1a, Tmem106b, Rnf4, Crabp1, Eef1b2, Cckar,
Sema3a, Resp18, Pcp2, Capza2, Lats1, Hsph1, Sergef, Trim63, Phykpl, Suco, Oas1e, Ccdc106, Lmntd1, Zer1, Tmem54, Ppp2r2b, Isca2, Id3, Ppm1m, Cln5, Cldn19, Pitx3, Cebpzos, Atp6v1a, Mrpl47,
Cdhr4, Me1, Prss44, Zfp871, Ddx24, Synpo, Calhm6, St6gal1, Tmem198, Aqp7, Tmem233, Lyzl4, Tmigd3, Zbtb43, Capn15, Jak3, Cdc45, Cc2d1a, Smg1, Tead2, Fbxo31, Baiap2l1, Ap1g1, Ergic3, Kif24,
Slc9a1, Nags, Gdf9, Sdf2, Rcor3, Pam, Phip, Gtf2a2, Cnmd, Bad, Ifitm10, Ppp4r1, Cdk11b, Tmem150a, Mtnr1b, Tubgcp3, Ssc4d, Prr23a2, Eea1, Abi3, Coq9, Thoc6, Trp53i11, Ankrd26, Coxfa4l3,
Ralgapb, Yipf4, Mvp, Otop2, Mideas, Rasef, Spem1, Efcab14, Pgm3, Ccdc12, Hpgd, Ggct, Eif4enif1, 9030612E09Rik, Dtnb, Rad54l2, Dlx1, Msto1, Foxo3, Tfap4, Dll1, Hhip, Prss30, Pou2f1, Bcl2l11,
Enpp2, Kcng2, Trim80, Atp5f1e, Mroh7, Saal1, Gon7, Arhgef18, Eogt, Ncoa6, Niban3, Dmpk, Ncam2, Sbf1, Slc38a12, Rgs10, Tenm1, Dbn1, Trpc3, Muc4, Sft2d2, Ttc4, Tek, Pex7, Hhipl2,
Primpol, Rnf26rt, Gm28047, Atp6ap1, Shisa4, Adam18, Cep104, Ogdhl, Anxa4, Safb, Tex14, Cpt1b, Hnrnpk, Jund, Zmat5, Slco4c1, Frs3, Top1, Ednrb, Spout1, Adamts15, Ahsa2, Sult4a1, Itfg2, Ndufa8,
Fam90a1b, Avl9, Ttc39c, Tmod3, Nat8l, Tgfbi, Acsm3, Kcnq4, Nat9, 4930523C07Rik, Mgat4d, Slc2a9, Gbx1, Fam50a, Fam8a1, Mmel1, Zfp637, Dbh, Nxf1, Dgcr8, Pou3f1, Ptges2, Aup1, Ptpdc1, Rasgrp1,
Ccdc159, Mpnd, Stn1, Mblac2, Tsc2, Pcdh15, Arhgef6, Gal3st1, Lypd4, Stt3a, Oprk1, Pbx3, Rars2, Psmc4, Krcc1, Zfp560, Ca2, Tub, Hemk2, Slc66a1, Zbtb26, Slc9d1, Cd27, Hps4, Grip1,
Erlec1, Ltk, Crtac1, Lcn12, Ghsr, Pip5kl1, Actb, Caprin2, Ikzf4, Col4a4, Med11, Capn3, Sit1, Tm9sf4, Tspan11, Zfp953, Dctd, L1cam, Elavl4, Dnajb6, Pfkfb4, Gfer, Eng, Zfp579, Cul2,
Dbr1, Cntfr, Speg, Rbm38, Lrrc17, Armcx4, Gpi1, Cep57, Dhx30, Gpr62, Slc1a6, Ankrd34b, Slc27a6, Mpc2, Ticam1, Pdpr, Fbln1, Syne3, Cst7, Pml, Mdfi, Il36b, Pak1, Ttk, Cspg4,
Fam135a, Ncf1, Snrnp70, Gm3667, Naa40, Kmt2e, Cox8b, Tmem41a, Tubb2b, Traj30, Cd36, Tusc2, Hexd, Gstm5, Soat2, Rpl12, Smc6, Ifrd1, Zfp958, Tmem170b, Mtnd5, Tpi1, Lamp1, Bola3, Togaram2,
Zfp462, Stim2, Slc25a40, Urb2, Gnb1, Relt, Ephx2, Rfx8, Capn13, Gm20695, Gnb1l, Tle4, Gm27021, Tmem98, Traj48, Rptor, Spata19, Cct8, Tunar, Fam221a, Rimkla, Cenpo, Tspan12, Tmem267, Ifngr2,
Batf2, Tnk2, Kcnq1, Mttp, Acot9, Pigp, Capza1, Slc39a8, Lamc1, Lmf2, Psmg2, Scgb1a1, Aldh8a1, Ccna1, Mrps11, Ldlrad4, Hk1, Oxnad1, Atp6v1e2, Zcchc17, Zfp639, Slc6a4, Nedd8, Nkapd1, Coq2,
Stk16, Samd11, Rplp0, Mtf1, Wnt11, Slc67a2, Atp12a, Ankrd24, Rxylt1, Adamts7, Ceacam16, Polr2j, Ankrd50, Smim33, Slpi, Becn2, Gm15217, Asb6, Tbx3, Entpd1, Pvalb, Tes, Dctn5, Tbl2, Plod3,
Dnase1l3, Brd7, Rusc2, Nlk, Ube2d3, Snx17, Slc4a3, Stmn3, A530084C06Rik, Phrf1, Vegfc, Babam2, Bclaf1, Tssk3, Cbfa2t2, Dnajc4, Wnk2, Zmiz1, Tmem141, Nkd1, Tbx20, Fbxw4, Smarca5, Fmo9, Ccdc201,
Dpy19l3, Acss3, Atp8b3, Slc7a8, Adss1, Dohh, Tmem119, Kat6b, Prop1, Zfp784, Evl, Tdrd5, Rnase4, Gm11168, Svop, Unc13a, Lsm4, Myo19, Slk, Atp1b3, Psmd4, Slc7a3, Syp, Shpk, Spag16,
Ighv8-4, Ppm1f, Gpr107, Drosha, Galnt18, Vwc2, Gm10941, Wdr48, Josd1, Kcnk7, Crim1, Iscu, Trim3, Pmpca, Runx2, Traf3ip2, Cfap97, Gdpd3, Ppp1r3c, Dpyd, Myg1, Il6st, Pah, Sema5b, Pttg1ip2,
Gm20517, Coro6, Slc11a1, Rab14, Tmem120b, AY074887, Inka2, Nckap1, Ppp1r3d, Crnkl1, Cstf2, Sepsecs, Ddx49, Nuak2, Drc11l, Rsrp1, Anks3, Adrm1, Cd55b, Dmtn, Emp3, Rrp9, Mob3b, Pcyt1a, Greb1,
Polq, Ugt1a1, Sftpc, Zfyve21, Tmod4, Gpr101, Rps15, Jkamp, Zbtb18, Ush2a, Ppm1d, Fam241b, Mta2, Adck2, Tmem243, Zbtb7b, Prss27, Aoc1, Ero1a, Gpatch8, Pou4f3, Prdm11, Pdzph1, Grb14, Stx19,
Samd15, Rnd1, Aqp1, Gnpat, Krt7, Dgkh, Asb18, A930002H24Rik, Actc1, Txnrd3, Nphp3, Baiap2l2, Pou3f3, Ssrp1, Chd8, Emid1, Hkdc1, Tspyl2, Tulp4, Naalad2, Kank3, Krt90, Plppr5, Rpl23a, Ndc1,
Fastkd1, Rnf151, Cfap206, Srebf2, Fam53b, Cfap410, Bex6, Strc, Ivns1abp, Uxs1, Harbi1, Golga5, Ahi1, Upf3a, Bmp8b, Nipal2, Sema6d, Pdgfrb, Tceal3, Plk2, Wnt7b, Ankrd27, Tbcb, Fam178b, Lrp1b,
Muc2, Mtf2, Dennd3, Naa50, H60b, Dpp9, Prkar2a, Srgap1, Hmga1, Wdr72, Meig1, Smo, Tpcn1, Rit1, Pcif1, Nadsyn1, Sptbn2, Dnaaf10, Optn, Denr, Fam3d, Spata9, Nfatc2, Otulin, Cimip5,
Mrpl52, Dlc1, Unc45b, Sack1g, Wnt2b, Shb, Wfdc15a, Fbxw9, Fev, Ski, Fbxl20, Irf1, Rpp30, Ddx4, Vps45, Abcb6, Jun, Myo18b, Entpd7, Poldip3, P4ha2, Pbx4, Hnrnpll, Mtmr4, Srp68,
Timp3, Ift140, Pex11b, Adam32, Actg2, Rpl5, Herc1, Thpo, Gphr, Mtnd1, Nfyc, Fer, Eloa, Ptgir, Hmbs, Mtrr, Rragd, Fxyd2, Amhr2, Pax3, Foxj3, Serpinb6d, Rnaseh2c, Nrip2, Acot12,
Hspa12b, Nptx1, Cabp4, Cacnb4, Snrnp40, 3110018I06Rik, Stambpl1, Sfxn4, Arfgef3, Cinp, Aarsd1, Dnai3, Nt5c3, Cds1, Grem2, Mybpc3, Dixdc1, Grin3b, Dlk2, Cd300a, Abcg5, Papola, 4930469K13Rik, Il17re, Spag5,
Gm14180, Gm10234, Rbm15b, Flot2, Arfgap1, C2cd4c, Zfp536, Cd99l2, Nfe2l2, Jtb, Fut4, Myo7a, Zscan10, Tescl, Epha1, Asxl3, Ablim1, Twnk, Tex9, Lama5, Gng7, Pax9, Mkrn1, Clip1, Sall2,
Tom1l1, Baat, Bora, Cpsf6, Gm10644, Timp2, Mapk1, Zdhhc19, Pnp, Col2a1, Cops8, Hyi, Igsf1, Zfp335, Klhl26, Zfp790, Hars2, Gm20696, Bglap3, Kat2b, Lrrc73, Nudt16, Ldlrad3, Hdac7, Chmp6,
Sord, Parp12, Magi1, Rpl22, Gabrr2, Ca4, Gm20503, Taf10, Mbp, Upf1, Gnai2, Patj, Sct, Zbtb46, Cyb561d2, Cnst, Pum2, Rab20, Adamts14, Fus, Pilrb1, Ttc39d, 5730596B20Rik, Chac1, Bag2,
Rabl2, Nxnl2, Tbc1d19, Enc1, Stpg2, Serinc3, Ano10, Calhm3, Nol9, Ptk7, Adam33, Zfp414, Ccdc184, Pgc, Stk38l, Crbn, Pgbd5, Itga5, Malsu1, Gja5, Zfp607b, Frrs1, 9330161L09Rik, Lrrc47, Ticam2,
Gm21992, Wwc1, Pcf11, Sike1, 4930519G04Rik, Gli1, Chmp4c, Cacnb3, Tmcc3, Slc9a3, Bcl11a, Gm49342, Prkg2, Thumpd3, Ppfia4, Stab1, Krtap12-20, Crip1, Vps8, Pars2, C1qtnf4, Carinh, Tarbp2, Nrn1, Nkain2,
S1pr1, Kcnh1, Ankrd52, Pter, Isoc2b, Elovl1, Inpp5j, Strn4, Lrch1, Gng10, Cxcr2, Asah1, Slc24a2, Gdpd1, Flt3, Adamts4, Ift46, Qars1, Uba1, Paox, Chpt1, Ptpn21, Gtf3c1, Mettl8, Itfg1
